InterPro Predicted Protein Domain Annotations
Organism: Homo sapiens
Source: Harmonizome
Protein domains predicted for gene products based on sequence similarity to known domain signatures

Protein of unknown function DUF1674: SDHAF4
Transcription initiation factor TFIID component TAF4: TAF4, TAF4B
50S ribosomal protein L18Ae/60S ribosomal protein L20 and L18a: RPL18A
Gamma-glutamyl phosphate reductase GPR, conserved site: ALDH18A1
Ribosome receptor lysine/proline rich: RRBP1
Wnt-5a protein: WNT5A
XPA, conserved site: XPA
Vacuolar protein sorting-associated, VPS28, C-terminal: VPS28
Domain of unknown function DUF902, CREBbp: CREBBP, EP300
Protein of unknown function DUF4551: C12orf56
Biliverdin reductase, catalytic: BLVRA
Matrix metalloproteinase-19: MMP19
Autophagy-related protein 13: ATG13
UV radiation resistance protein/autophagy-related protein 14: ATG14, UVRAG
Ectonucleotide pyrophosphatase/phosphodiesterase family member 1: ENPP1
Oxidative stress-induced growth inhibitor 2: OSGIN2
Tumor protein p53-inducible nuclear protein 1: TP53INP1
c-Kit-binding domain: SPRED1, SPRED2, SPRED3
Purine nucleoside phosphorylase I, inosine/guanosine-specific: PNP
Cytochrome c oxidase subunit VIIc: COX7C
Mitochondrial genome maintenance exonuclease 1: MGME1
Eukaryotic translation initiation factor 3 subunit F: EIF3F
RNA helicase UPF1, UPF2-interacting domain: UPF1
Pre-pro melanin-concentrating hormone: PMCH
CAAX amino terminal protease: RCE1
Death-associated protein kinase 1: DAPK1
Thiolase, N-terminal: ACAA1, ACAA2, ACAT1, ACAT2, HADHB, SCP2
Transmembrane protein 163: TMEM163
Interleukin-10: IL10
Aspartate/other aminotransferase: GOT1, GOT1L1, GOT2
